GO term: MutSbeta complex binding
Species: Homo sapiens
Database: Gene Ontology annotations
Description: Binding to a MutSbeta mismatch repair complex.
Identifier: GO:0032408
Parent terms: is a mismatch repair complex binding
Aspect: molecular function
Evidence codes: IDA direct assay

Genes annotated directly (2):
- MCM8 (minichromosome maintenance 8 homologous recombination repair factor): enables, IDA PMID:26300262
- MCM9 (minichromosome maintenance 9 homologous recombination repair factor): enables, IDA PMID:26300262

Shown not to apply (1):
- MUTYH (mutY DNA glycosylase): enables, IDA PMID:11801590
